N-acetyllactosaminide alpha-2,3-sialyltransferase activity
Macaca mulatta, Gene Ontology annotations

Catalysis of the reaction: a beta-D-galactosyl-(1->4)-N-acetyl-beta-D-glucosaminyl derivative + CMP-N-acetyl-beta-neuraminate = an N-acetyl-alpha-neuraminyl-(2->3)-beta-D-galactosyl-(1->4)-N-acetyl-beta-D-glucosaminyl derivative + CMP + H+.

Identifier: GO:0008118
Synonyms: N-acetyllactosaminide alpha-2,3-sialyltransferase
Parent terms: is a sialyltransferase activity
Aspect: molecular function
Evidence codes: IEA electronic annotation; ISS sequence or structural similarity

Genes annotated directly (3):
- ST3GAL6 (ST3 beta-galactoside alpha-2,3-sialyltransferase 6): enables, IEA; ISS
- ST3GAL4 (ST3 beta-galactoside alpha-2,3-sialyltransferase 4): enables, IEA
- ST3GAL3 (ST3 beta-galactoside alpha-2,3-sialyltransferase 3): enables, IEA
